hsa-miR-106a-5p (part 3 of 3)
Homo sapiens, DIANA-TarBase v9

Targets supported by HITS-CLIP, PAR-CLIP, continued:
HIVEP1 LIFR ZNF148 KIF5A SIK2 DYNC1LI2 LSM8 NAP1L1 CFL2 CEP120 PPIL4 YPEL5 ZNF223 CDK2 PABPC4 RFX3 DSG2 ASPM MAP1LC3B MAP2K4 NPC1 CASC3 BPTF GPAA1 ZBED6
ST13 HS2ST1 NDUFB5 ATF4 RELA EIF3A VCAN NEDD1 MET CMTM6 PSMB1 DENND11 SLF1 ERBIN MSI2 CFDP1 AHI1 SLAIN1 PPP6R2 CYP2U1 XPR1 GMPS P3H1 ATP11C SUGP2
IER3 SOX11 WEE1 MARCHF8 MEF2C B4GALT6 UBE3A ARHGAP18 ANKRD52 IQGAP1 OTUD7B BIVM-ERCC5 SPTAN1 LINS1 PAPOLA ZNF316 SPTLC1 BIRC6 IPPK WWTR1 ANXA7 FMR1 TMCO1 NCOA7 PALS1
SQSTM1 NEDD4L KLHL36 FBXL4 DCP1A RASL11B ZFX MTF2 PSIP1 IER2 G2E3 CRIM1 POLR2B CYB5B SCAF11 ZNF704 CLUH ERC2 NAPA ENDOD1 RBM33 CBX1 STT3A E2F1 TEX2
CNOT6 CIPC ATP6V0B ELOVL5 AFG2A SYNJ2BP EPG5 NAA50 YTHDF3 PWWP2A MAF1 ATP2B4 AR SMARCAD1 ABR CCDC47 HUWE1 ZHX1 IQSEC1 TNRC6B KCTD20 TAB3 CSNK1G3 ARL5B SPTBN1
ERLIN2 RALGAPB GBP3 PACS1 SESN3 SCLY USP53 SECISBP2L GSK3B BLTP3B PREX1 MYO1E SENP1 MYO5A SYNGAP1 TRMT5 NOTCH2 ZDHHC20 PHC3 SFT2D2 PRRC2C TMED5 URGCP-MRPS24 BAZ2A MMUT
ORMDL3 NAPEPLD SFXN5 RPL18A FHIP2A TMEM131 FLOT2 WIPI2 CNOT9 MTA2 PTOV1 PDPR TAF4 ELL CSNK1G1 ANKFY1 YME1L1 ITPRID2 SH3GLB1 SLC12A6 AQR SLC4A4 DNAJC13 SPTSSA NSD2
LRIF1 TRIM8 ZBTB7A ARHGEF12 ZKSCAN8 UBTF AP3B1 BRD3 CEP57 RBP1 FBXL5 SOAT1 ATAD1 ACAP3 MED13 WDR33 PIP4K2A EIF4E3 UBALD2 PLEKHA8 PANX1 CAMK4 TMF1 WIPF1 RCCD1
B2M EGLN1 SKIDA1 SMARCA2 RAPGEF2 ZNFX1 CHMP1B C5orf24 ZBTB14 BRMS1L CENPN ATE1 NEO1 RABGGTB HSP90AB1 CHD3 G3BP1 LRRC59 ACTR10 DTL QSER1 PSD3 FAM171A1 TBC1D30 FURIN
CEP350 ELP1 RBM26 ADPRS AIF1L LRRC1 BRIX1 EIF4EBP2 BDH1 INTS2 C6orf62 UBR3 SP1 CDK2AP1 SLC44A5 BICD1 ZC3H13 PDIK1L APOOL RWDD1 FOXP1 TXLNA CBX2 DDA1 MAN2A2
SCAF8 PPP2R5C BTF3L4 TNRC6C MBP FAF1 TSNAX MICB RANBP9 PRRC1 LRP12 MT-CO3 OGA SNX12 WDR44 SHROOM3 KAT6A TFAM EEF2 MED1 NCOA4 UBE2K LDB1 CAMTA1 TTPAL
MICU3 RTCB UBL5 RPRD1A C18orf32 FAM91A1 NLK CTNND1 RHOC ATP2B1 ZNF12 C5orf15 TMPO ZZEF1 USP36 NEURL1B MTMR4 CRACD VANGL1 HOOK1 CCDC50 BSDC1 ZNF548 CALR TOMM6
RECK ZBTB21 ZFHX3 YAP1 AMD1 FNDC3A CYB5D1 STAU1 DDIT4 ARF6 HPS5 BTG2 SRSF11 IKZF4 CCNI IDE DDX46 NIN ANKRD27 CFH MTX3 MLXIP GABARAPL2 ITGB4 HNRNPK
TBC1D17 NEDD9 INTS9 LRCH3 UBXN7 FRYL EFCAB14 CYRIB TMEM9 CEBPB CCPG1 GNAQ RHOT1 PIP5K1B EIF2B1 RPA2 RUFY1 VEZF1 SRSF7 FAM8A1 SLC1A5 RNASEL ADAM9 EPHA4 CCT7
EHF SOCS4 STIL PARD3 ST3GAL2 GOPC PKP4 SAFB2 TRAPPC8 ECHS1 CNOT11 ZMIZ1 SLC7A2 SPECC1L FBXO45 BTRC ITGA4 FADS1 ZFTA CD37 ENTPD4 ZNF706 COMMD5 DORIP1 BCL11B
TMED8 NRP1 SLC67A2 ABCE1 FIGNL1 LPAR1 TYMS TIMM17A SPOPL NR4A2 RBBP7 SAMTOR CCND3 EID2B STARD4 GTF2H1 ASF1A DNAJB6 NCLN ZFP3 SERINC1 AAMP PHACTR4 CENPF PAWR
LAMTOR3 PNISR NAA16 COA7 SLC26A2 MAZ LYRM7 PDRG1 CBX4 DHX57 DHDDS ACTN1 ANKRA2 EGR1 NEIL3 ADISSP PCNX3 PEX5 ABCA1 ZFC3H1 SF3A1 AUP1 NDUFB2 EHBP1 IPO7
RBBP9 UBR1 SLC6A6 MFN2 GTF3C2 MANSC1 NPAT MAU2 RC3H1 CAPRIN2 HIVEP3 HNRNPL MRPL13 PELI1 UBAP2L ZFR CAMKK2 MRTFB ZNF426 RELCH ARMC1 METTL16 NHS PABPC1 USP28
ANGEL1 ROCK2 CDC23 AP1G1 DDX39A SGMS1 SEMA6D KLHL2 MED6 TNKS2 PDK4 RFFL GPD2 TRIM28 DDX21 RNF11 ABHD10 RPL14 SIK1 DYNC1H1 FYCO1 SMURF1 LOC128125816 RORA ATP5PB
SRP9 ANKRD44 PRKAR2B MVB12B RNF114 MON1B ST3GAL1 PPP2R1B TM4SF1 TOR1B DDX6 FLRT3 NABP1 NACC2 GREM2 KLHL7 WIZ STARD13 SMAD5 CSE1L CHTF8 CYLD CNEP1R1 RAD21 DCUN1D5
RCSD1 POGLUT3 SLC25A36 ITPRIP APH1A PPIB SETD1B KLHDC10 CYBRD1 UBE2H ARID2 C7orf25 CEP68 RESF1 PIK3R3 ARL5A PPA2 RBPJ ATAD5 APPL1 ARHGEF28 DYRK1A BCAR3 NNT BROX
F2R POGK U2SURP ECD CDCA7 AUTS2 ZKSCAN1 CCDC88C C21orf91 NFE2L2 DROSHA PPARA ACVR2A WDR1 RHPN2 VLDLR DCLK2 ALYREF PPP1CB TASOR2 BTN3A1 MRM3 NPEPPS CEP43 PYGO2
SLC9A7 SC5D SEMA6A FGFR1OP2 PIKFYVE FOXJ3 MAB21L1 PTPN3 RANBP6 ETV1 NBN HCFC1 LARP1B MPZL1 USP11 RNF139 ENSG00000258881 NSL1 ATP6V1A DIAPH1 CLPTM1 OGT XIAP SCML2 SRPRB
GOSR2 RASSF2 PHF6 DYRK2 TMED4 PABIR2 ANKRD40 CAPZB ETNK1 PROSER1 ARHGEF18 FAM219B PLSCR1 TSPYL1 TNPO1 ADCY6 DYNLT1 TTC17 BUD23 RPN2 IPO8 SON TMEM167A FKBP7 YWHAB
ZNF236 CTSS KLHL42 ARPP19 ASPH MYO9A RNF4 XPO1 PAIP2 CELSR2 HERC1 SIAH2 KIAA2013 PHKB HDAC3 ACBD3 AKIRIN2 SEC24C HYOU1 WASL MEMO1 SYAP1 RBM27 PGBD4 SMAD4
VPS13A TXN YIPF4 NFATC3 MMD PEX3 PRDM2 SNX30 VMP1 RUBCN EI24 CHST15 PTK2 IFIT1 NARS1 TET1 PPM1G PSMB6 TAOK1 GNPDA2 SPART SLC35F1 RIC1 MAP3K14 SLC25A17
HSP90AA1 PDHX TUBB4B ZNF354B ZBTB5 TOB1 HSP90B1 KDM6A TBC1D7 GPR180 CDC5L SLC71A1 MKRN1 ENTPD6 ZBTB10 FAM13B ATF2 UGCG TM9SF3 FAM76B SOS2 TMEM50B CNTNAP5 PPP2CA ZCCHC24
MT1E PHF20L1 AGFG1 TMEM178B NSUN3 TBC1D15 DHX9 CSTF1 EMD CCND1 CKAP2 AKAP11 FOXO1 BARD1 KLHL20 PPP1R37 VCPKMT MAT2B DIP2C GCA SSRP1 SUPT16H CRIPT UBQLN2 SPRTN
SMG1 DCAF1 CALCRL GATC STK17B ZFHX4 PKD1 BICD2 NRBP1 DUSP18 GOLPH3 MARK1 COPS2 ADD1 R3HDM1 ERH SETD5 CCNT2 TNFRSF10B TMEM147 TPBG CCDC25 TMEM115 SMAD2 ZNF622
SRCAP SNRNP200 LAPTM5 LRBA PCMTD1 PDIA6 UFM1 SNN PBDC1 SBNO1 GNG12 RAN POU2F1 SLC15A4 CAPRIN1 CMTR1 CMTR2 WASHC4 POC1B-GALNT4 CREB3L2 SLC11A2 GNAI3 LCP1 SPRING1 SSU72
IPO11 BTBD10 MAPK8 RGS17 SLMAP CUL7 SMG7 HSPA14 UBE3B ARHGEF3 ARHGEF7 HINT3 RBM15B LMCD1 XPNPEP3 NOLC1 ACTR3 KLHL8 HSPA13 MRPS5 SLC36A1 ZNF654 FAM117B GOLT1B CUX1
CCDC6 ZMPSTE24 TSR1 IDI1 PLOD2 MIGA1 OTUB1 WWP2 PLXND1 TUBGCP4 OXR1 LLPH PDK3 SHANK2 ADAM10 GPR156 CAPN15 FAR1 ICMT HM13 SZT2 PON2 ABCD2 ARID5B PPTC7
EPHB4 PSMA2 ZDHHC21 UBA5 NFIC MIEF1 EXT1 SSH1 MCFD2 ACD TMEM138 NR1D2 DCBLD2 SPPL3 RBM4 PM20D2 TMEM87A CTTNBP2NL FSD1L VPS26A SPAG9 GXYLT1 NCAPD3 RPP14 UBR4
SLC22A23 PODXL GAN LDLRAD3 ZNF436 MRPS16 PKIA G3BP2 BNC2 NAP1L4 SAP18 BTAF1 ZSCAN12 KMT5B BNIP2 RRM2 SET MAP2K1 TENT5C TACC1 ZNF207 IFNGR1 RPS6 RHOA JMY
PCDH7 ALDH6A1 ZNF281 PHF12 FAM228B IDH1 STK35 ERG28 TGFB2 SPAG7 HMGB2 SLC20A1 KIF5B CRCP DUT REEP1 ZFYVE26 STT3B EIF4H IBTK SMURF2 LGR4 THRAP3 GINM1 ABI1
B4GALT3 RSBN1L SREK1 PLAGL2 IPMK TMEM131L CHN1 TBC1D10B PSAP GCH1 PRKCB MYO3A TBCEL MAST4 C6orf120 MTMR3 ULK1 CORO1C DNAJC5 ITGA6 AGFG2 SUCO YWHAZ RBM34 KLF11
S100A4 LSM11 NONO HMGA2 CKAP5 BCLAF1 DOT1L ITGAV SCAMP2 ADGRL2 LMBRD2 CSGALNACT1 RACGAP1 GPAT3 AP1M1 POLR3A NHLRC2 FZD6 COPS7A SHMT2 USP9X PI4KB TMEM54 ZNF518B TRIM41
NFIX PRPF3 SCCPDH RNF168 PSMD11 SMCHD1 DENND1B ZBTB20 NR6A1 XPO6 PRR11 HMCES AGPAT3 TMED9 SEL1L CDC123 PARS2 SATB2 MAP4K5 LBR HARS1 APOL6 KIAA0232 AFF3 PPP1R3B
SIKE1 WNK1 RFX7 ZNF484 CLSTN1 RAB9A KCTD10 PDGFB MFF ALDH3A2 LIF DPY19L4 RB1CC1 AAAS ATP6V0E1 ZNF121 CHRM2 RPS6KA5 TRIM38 ACER3 CHSY3 GCN1 MRPL10 BICRAL UQCRB
ZEB2 CYTH3 WDR43 SCN2A ZNF138 KIAA0513 LIMA1 ATMIN NBEAL2 MCM3 PPP1CC CERS6 USP10 PAK2 ZCCHC14 ARL4A REEP5 EZH1 ARPC5 ZNF106 CD58 LNPEP BCL2L11 CCDC126 CNNM4
MYORG ELMOD2 RNF145 METAP1 IRS1 MAP3K12 RASSF3 DUSP2 ALG10B FRMD4A PCGF3 PER2 SACK1D CNOT1 CSNK1D TMEM168 EDEM1 TMEM144 PLAU CLINT1 XBP1 CRYBG3 JAK1 USP42 HABP4
TMEM18 MED28 ATXN1L ZCCHC17 NCBP1 THAP1 CD274 SRPK2 PTBP1 TOLLIP RNF138 ZER1 TLCD1 RAB8A CDYL EIF4G3 MPHOSPH8 ZNF597 TPRG1L HNRNPAB SLC25A24 XRN1 ALG2 JAZF1 REL
SLC46A3 SAR1A NCBP2 ABL1 MARS1 GNAI2 ANKRD11 CPS1 POFUT1 ASAP2 GNPTAB RACK1 ARL8A KIF3B PIP4K2C KPNA3 ARCN1 WAPL SRSF1 GALNT7 GAB1 SKI ACP1 URB1 MYO19
BIRC3 BAG2 KCNN3 SUZ12 ADAM22 IRF2BPL ATXN7L3B JKAMP MEX3C RNF217 SPIN4 BAG3 CELF2 SSR2 HIVEP2 HP1BP3 MRPS35 CYCS TMEM267 PRKDC EIF3F USP16 BEX3 PIGM BAG5
KBTBD8 GPRIN3 TGFBI NPLOC4 DCAF8 ANAPC11 VTA1 ZNF275 GSK3A CEMIP2 BMAL2 RNF41 APLP2 RRM1 CANX YTHDF2 PEX6 SOX5 RTN3 PPP4R1 FZD4 MEF2A ZFP92 LYRM1 LTA4H
LIN7C WDR91 TMEM65 SETD1A ARIH2 BRD10 CPEB3 LAPTM4A PAPOLG MTF1 KIFC1 PPP1R10 ABHD5 MARCKSL1 GRPEL2 LXN INSIG1 ATP6V1G1 CAND1 DPYSL2 CRTC3 PEG10 ASB1 NCOA5 MTHFD2
TRIM3 GJA1 BCORL1 DMRTA2 NUP155 PRPF8 APP TRAF6 CSNK1E CAV1 INO80 DICER1 RAP2B DNAJB9 ERP29 EXPH5 KPNA5 SOCS7 C2CD5 PDCD10 SFT2D1 ATXN7L1 C18orf54 TM2D2 SLC33A1
FNBP1L SYNRG PUM2 PHF20 HK1 FMNL2 RBBP4 DISC1 MBNL2 SYNE2 TMEM237 USP12 RPRD2 TTC39B RAP2C GPR176 COX10 ITM2C ATL3 CCNT1 BOD1L1 BLNK SYNCRIP RCHY1 GPR37
MARF1 UHMK1 KMT2B SS18L1 RBM18 TTYH3 ZBTB34 TSC22D2 PNRC2 ELF1 PPP3CA PTPN4 TRIM37 IGFBP4 ANKRD50 SRSF2 DCAF12 DERL2 QKI ZNF460 TFPI2 SYT1 CHAF1A SUDS3 NUP205
RUNX3 PCBP2 GTF2A1 RC3H2 RO60 C19orf47 TAF6 GPR157 POP1 BAMBI R3HDM4 RFC1 GOLGA8A BAZ1A RIF1 TBC1D2B TNFRSF21 ORMDL1 RYBP SEMA7A CBY1 LATS2 MBLAC2 AFG2B ABCF1
KRR1 GABBR1 RBM23 LAMC1 MED13L FBN2 NSD1 QSOX2 LRRC57 MOSPD2 SCD KLHL9 STRN3 ANKRD16 MBD2 TMTC3 TRA2B PRKAR1A ZBTB47 TXNIP VPS4B PITHD1 CXXC5 CRY2 INPP5B
USO1 MAPK7 UFSP2 LARS1 SAMD12 CCNE2 RUFY2 MFN1 HNRNPR SIX4 TMCC1 TNFRSF1A RASA1 KBTBD4 H2BC21 SLC25A6 SOWAHC IRF9 MED17 DUSP3 BTBD9 IFNAR2 NLN HMGN4 BCL2
NTRK2 LDB2 PPP1R15B PDE7B USP31 MRPL17 CNOT8 ZBTB11 SHOC2 SLC16A7 FEM1C ZZZ3 CNTNAP2 HNRNPDL ZNF737 XPNPEP1 RETREG3 COMMD8 HNRNPUL1 TANC2 MEST MTCL3 CDK6 SF3B1 LASP1
RNF31 GOLGA7 PSMC2 PRPF4 ZFP91 EHD3 UGGT1 ARF1 RMND5A FZD5 CD2AP ANKRD12 HTR2C ARHGAP42 NEMF NUCKS1 PAFAH1B1 KRT10 CDV3 DUSP8 BTBD3 SLC16A6 IARS1 WDR26 VIRMA
ZRANB2 RGS3 KRAS ASH1L PSMA4 DOCK10 PA2G4 CDK12 RPL36A HELLS CR1L ARHGAP12 TMTC2 BRWD1 INPP5A PEAK1 FKTN EP300 FAM161A STC2 CREB1 KLF5 HIPK1 RNF128 RBM25
ZYG11A ZNF385A ATM CNOT12 MEX3B NISCH KIF11 FOXM1 SNX16 WDR36 ZNF451 ASNSD1 LIN7B CASD1 TIMM23B WDFY1 SARAF PMEPA1 NAPB PBX1 COG5 ATXN1 PGRMC2 PTPN18 ACVR1B
TMEM9B RRAGD EMP1 TMBIM1 DIAPH2 CAST LRP8 FAM193A GPBP1 HMBOX1 TGFB1I1 ZNF780A SH2B3 OLA1 HECA XPOT RNF157 MYO10 PCGF6 RABIF UGT8 ELL2 PMP22 SEPTIN3 CIT
ALG13 EWSR1 TSC22D1 EXT2 PBX2 OCIAD1 ZFP14 PPARD TFRC SLC16A10 SENP5 IER3IP1 TNIK TBC1D9 SNX18 SLC5A3 NUDT21 LRRN1 FAM222B LIPT1 PTBP3 RGMB SMARCD3 TTF1 GSKIP
CSNK2A1 FCF1 MGA PRNP SUSD6 CSNK1G2 RPF2 YY1 SPATA7 CNIH1 WASF2 ZFYVE21 BLTP2 DLG5 KPNA6 NSD3 NCEH1 ATXN3 ZWINT RASGRF2 TLK1 CAPN2 RAB1B BECN1 KLHL14
RPS6KB1 TKT PRMT5 KMT2D SLC4A8 SCYL2 MPHOSPH10 LYPLA2 CSRNP3 RPS27A OAZ1 MSL1 PKN2 MAPRE3 ZNF428 TBC1D13 WDR82 BUD13 CACUL1 VCP MAPRE1 GRAMD1A PIK3AP1 FLVCR1 GTF2H3
DENND4C CRYBG1 EAPP DNM1L ZNF134 UBE2E1 MAP3K4 ANP32E DARS1 COG3 PDSS2 ZNF445 BTBD7 MAP4K2 SLC25A28 CHML SIPA1L1 MYL6 ARMH3 LLGL2 SLC39A1 UBE2Z ETAA1 VMA21 BTG3
ANP32A AJM1 L3MBTL3 CLDN1 NET1 ZNF652 RPS6KA3 ZNF367 CD59 PUM1 TSKU MDM4 PARP14 FTSJ1 ADAR TFE3 SSH2 TOP1 STRN POLR3G SCYL1 PEX13 MECOM EPHA7 USP21
CUL1 PLAG1 UNKL PKM ATF7IP NHSL3 MINDY2 EIF4G1 MFAP3L RNF123 DHCR24 FLNA PIK3C3 ZRANB1 REPIN1 TGOLN2 KMT2A TCEAL1 MICA ARL1 GPAT4 DPP9 TRIM32 RASA2 VHL
DAB2IP MAP1B LCMT1 ASAP1 TP53 MID1 LAGE3 VPS13C RASSF8 RLIM PFKFB3 MXI1 CALM1 DLGAP5 ENTPD7 LEPROTL1 KCMF1 ATP1B3 BCAP29 EAF1 GCNT2 UBE2W FBXO11 ZNF592 PSMG2
POMK NFATC2IP STARD3NL KLHL3 SEH1L PELO PCNX1 LNPK SUPV3L1 RPS20 FBXL20 NFX1 GINS4 MGAT2 USP34 EML4 FBXL7 ATRX CFAP68 PRDX6 RRM2B ATR LRRC8A PAM TNPO3
S100PBP TSC1 UBAP1 ZNF280C ADORA2B GLB1 GPI SETD2 LYN AP2B1 CUL4A MMP16 TRAPPC14 IGF2BP3 BIRC5 STX4 NAGK MBOAT7 FAT1 BAG4 TRUB1 SERP1 FAM204A ENAH NFYA
B4GALT5 LMBR1 PRKAG2 NPAS2 CDC42 SGO2 E2F2 RUSC1 DNAJC28 RPS14 BCL2L2 PLD2 DPYSL5 HMGA1 ELOA RPN1 UNK TRIB1 PRRG4 RNF213 TMED10 MT-CO1 TRIM35 DCTN5 SLC7A6
LAPTM4B MBTPS1 ABHD18 ZNF8 RGL1 ARIH1 FBXO30 CMPK1 IRS2 BPNT2 DNAJC27 RNF10 CDC73 ITGA2 COLQ VAMP4 VPS25 RPS23 ITPKB MAPK8IP1 BCL11A PTPN14 HCFC2 DCAF10 ZMYM2
KIF3A ERO1A AURKB PRKAA2 GK5 GIGYF1 KBTBD6 ADORA2A NADK2 AP3S1 TIMM22 MYT1L GYG1 ZC3H12C IVNS1ABP BMP2 SMIM30 WBP2 SS18 UBXN8 KIF1C AKT3 REEP3 XPO5 SEC11A
CCT3 MTIF3 FAM193B OGFRL1 PANK4 RNF103 TIAM2 LSM14A SAR1B ALG8 UBR5 MAPK6 RTL10 HEXB TMEM35B DNAJB14 GMFB FDX1 TMEM170A TRAM2 COPS3 NKIRAS1 NFIA RER1 OSTM1
SFRP1 ZNF26 GALNT3 STRN4 TAF1 SOS1 PTTG1IP VAPB ESR1 RAB22A VPS72 POLE3 BRI3BP EP400 ZNF512B TRIP13 CCDC82 ARFGEF2 SDC4 SAV1 DCP2 KIF5C RIN2 ERMP1 SEC23IP
LMNB1 PPP1R16B MAD2L1BP CERT1 SMARCC1 EXOC5 MARS2 OSBPL1A TRIM71 PRICKLE2 SPEN MAP3K1 CLIP4 NLGN1 BRWD3 EZH2 ABL2 CFLAR CD63 SNIP1 NEFH NUP107 ABHD13 SIK3 NSMAF
NR3C1 KIF3C PTGR3 SPTY2D1 YWHAQ DARS2 NRM IGF2BP1 GAS7 MAN1C1 SLC41A1 HNRNPA0 DOLK USP14 WDFY2 SRC TRAF3 RICTOR TRPS1 OTUD1 RCAN3 PPP1R18 EPHA2 SPPL2A RBMS1
FN1 SGMS2 FAM117A STAT3 NR2C2AP BRPF3 KDM4A OBI1 HCCS COXFA4 LNX2 SOX4 WSB1 TMEM242 SCAMP1 SMOC1 C9orf40 FMNL3 SLC35E1 HMG20A GRB10 MRPL51 DIS3 FHIP2B CAAP1
TAF8 PPP1R12B IL17RB MCM7 ZMYM3 INTS5 DUSP5 LCOR RETREG2 NDUFA9 CD46 TEAD3 NPHP3 ABLIM1 CEBPZ TENT4B PRMT1 CDKN2AIP ATXN7L3 IPO5 PAICS HCLS1 PDE10A PRUNE2 GOLGA1
KLF9 API5 SLC4A7 SRSF4 TMEM209 TAB2 PEA15 YOD1 SH3GLB2 PLSCR4 FOXP2 PSMD13 SLC29A2 TPGS2 RAP1B NHLRC3 UBE2G1 AVL9 PPP4R2 ADNP IRF2 ALDH9A1 ETF1 DDX3X CPEB4
LTN1 ADARB1 SRPRA TTC21B RBM39 ZIC2 NSMF DDAH1 XRCC5 SERTM1 KDM5A LRCH1 SPRED1 SUV39H2 RAPH1 TIFA TAF5L GUCD1 VPS13D EIF4G2 TUBB GSTCD PDE7A SFXN1 SESN2
NDEL1 DCAF6 INPP5F MT-ND5 RNF19A PROSER3 FSTL5 LDLR H1-0 MFSD8 PIAS2 ESYT1 GUCY1A1 KDM6B RAB8B HS3ST3B1 PPARGC1B AFF4 PGM2L1 PHLPP2 CEP55 FAM76A MCM2 LOC128125822 ARL6IP1
UCK2 SLC4A1AP LTAP1 UCHL1 SKIL BUB1B SLC24A2 AKAP10 FARP2 LMTK2 DDX5 KIDINS220 SREBF1 SKA2 NUP50 ZNF92 GATA2 HSPA9 TCF4 NEK7 TCP1 HOOK3 EFR3A NUDT3 MEF2D
PCGF2 SRSF3 PLA2G4A PYURF ZBTB37 SRRM2 ZYG11B MTCH1 MVK PURB CCDC167 SRSF10 LGALSL HSPB6 CDYL2 FZD1 PTPN1 NBEAL1 ZNF224 SMARCA5 TOR1AIP2 PDZD8 ZNF543 NR2C2 PPP4R3B
RBAK SIAH1 LIMK1 PLAA AKAP17A HERC4 SRPK1 FKBP10 TMTC1 PANK2 NSFL1C PERP CENPW GPATCH2L SRGAP1 TOPORS ATP6V1F DESI2 MAPK1 GPCPD1 CHMP3 RAB5B PGM1 EIF5B MED12L
CIRBP EIF2S1 DPY19L3 COX7A2 FCHO2 LYST NUP88 SUB1 CASP2 MZT1 C1GALT1C1 GYS1 SLC35F2 ANKRD33B FBXO21 GAPVD1 SEC62 LIN52 SLC52A2 NPTX1 SMAD3 PHRF1 ARSJ CCT2 TMOD3
SLCO3A1 PNP CELF1 PAXBP1 RIMOC1 ANKH RAB12 GNS ALMS1 SMC1A TMEM183A RIC8B NRROS TOMM70

Targets supported by HITS-CLIP, PAR-CLIP, Western Blot (2):
- ARID4B (AT-rich interaction domain 4B)
- MYLIP (myosin regulatory light chain interacting protein)

Targets supported by HITS-CLIP, PAR-CLIP, qCLASH (1):
- SNX27 (sorting nexin 27)

Targets supported by Luciferase Reporter Assay, PAR-CLIP (1):
- RB1 (RB transcriptional corepressor 1)

Targets supported by Luciferase Reporter Assay, PAR-CLIP, Western Blot (1):
PDCD4

Targets supported by Luciferase Reporter Assay, Western Blot (1):
CYP19A1

Targets supported by PAR-CLIP (1009):
NALF2, PXYLP1, KIF15, MGAT1, RBM3, ELK1, RPS4X, UBXN6, IFT46, NCSTN, ZNF518A, ZNF221, RPL23, NUP210, CCNL1, AMMECR1, RPL26L1, JCAD, MEN1, ZNF670, APOBEC3C, OR5D14, MRPL19, SMIM7, RAB3GAP1,
TJAP1, PPIA, ZNF419, PIP5K1C, FCRLA, DBNL, PIGF, YY1AP1, CFAP54, CLDN12, RNF149, CANT1, MAD2L1, PDZD11, MTERF1, MAP3K20, CHD5, ERGIC2, RAB3D, CHCHD3, SMIM12, DNAJB4, RAD18, TBKBP1, KLC4,
GTPBP1, TTC31, PCYT1A, FBXL3, OCIAD2, NIPAL1, RFX8, PGBD2, TTLL4, VNN2, PRCP, CASP8AP2, ARHGEF16, DAB2, FANCC, TSN, ADPRH, LARGE2, NUCLEOLIN, CIB2, KLHL28, SLC35E2B, ARF3, CA13, GNB5,
NIBAN1, BNIP1, SGPP2, FAM120AOS, MRPL24, ZMAT3, TIPE2, PRDM1, CCNG2, RDX, RAB11A, CCDC86, CCDC127, ANKRD46, PTRH1, LYPD6, ZNF429, TROAP, B3GALT5, PHF8, IRF8, PARP1, PPP1R27, PRELID1, MTCP1,
RGP1, USB1, TOE1, RHBDF2, TUSC2, BAG1, DUS3L, AOC3, NHLH2, TENT5A, POLR2H, LTV1, PI3, DBNDD1, LSM1, AP1S3, C19orf48P, SP140L, ZNF446, QTRT2, POLE, KLHL23, ZNF681, C3orf38, FCMR,
ZNF28, SIM2, JADE3, KDM5C, HRH3, ERGIC1, SLC52A1, IGBP1, FEZ2, ORAI1, GIPC2, ENSA, NHLH1, SLC39A14, COLGALT1, TRIM13, NDUFC2, KLF13, HBS1L, PACSIN2, BET1L, SLC50A1, TNRC6A, MOSMO, FAM53C,
BET1, SLC25A15, TBX19, RNF166, CRAT, IGF2BP2, LAMB3, TSG101, FIRRM, B3GALT6, MRPL3, ESRP1, DUSP22, ZNF394, HDGF, NDUFS2, C2CD3, PCDHB8, GCC1, PHACTR2, CD69, STRAP, RPL17-C18orf32, AQP2, DPPA4,
APOBEC3D, EMG1, DSCC1, ATG4B, CDC25C, SGSH, MTA1, CHST9, AP4S1, ATP13A3, PNRC1, DDIAS, TLR1, CBX3, MUS81, SRGAP2C, AZIN1, OTUD4, FAM133A, CDCA8, DLG4, CCDC141, ANTXR2, GOLPH3L, SUCLG2,
GPATCH2, LRRC8C, TSLIG3A, ZNF772, TCEANC, KBTBD3, SAE1, RBL2, SDHC, ACBD4, POLRMT, ZFAND4, WDFY4, ZNF606, FAM120B, MGST1, FDPS, TGM1, QNG1, ATF6B, EIF4B, TNFAIP8, MRPL22, ADGRG6, ANO6,
COX7A2L, PPP1R14C, PIGA, DGUOK, METTL21A, NT5C1B-RDH14, MED21, INAFM2, TMPPE, ZNF845, SLC6A9, BNIP3L, CETN3, IRAK1, RPL15, SZRD1, NMD3, EPS15L1, CD226, ATP5F1A, RNF167, RNF111, LRP5L, ZNF800, CNOT3,
STARD10, FBLIM1, CTSL, ANXA4, SERPINB9, TUBA1C, ZFYVE1, RAG1, POLDIP3, PDE4DIP, RASIP1, RFC3, RAD51D, ZNF850, SETD7, CDC50B, PDE4A, TBX3, GDI2, MIB1, TRIB3, SSR1, FSD2, ZBTB35, TNFSF11,
RAB18, ZDHHC3, SALL4, ZNF81, VMA12, PARD6G, CENPL, OXSR1, CPPED1, AZI2, CD70, MCF2L, STMN1, POLD3, ZNF2, FANCB, SAMSN1, EHD2, ZNF738, ZXDA, UCP3, SLAMF1, CRK, KRT19, USP44,
ZDHHC11, TPD52, NMNAT3, GORASP1, PNMA5, DNAJC9, USF2, PON1, LZTS3, GSDMC, DYRK3, ZNF217, CCDC14, SEC14L1, SH3TC1, MTPAP, ZNF180, SLC35A2, PITX1, CHST3, CBX8, XRCC2, METTL4, CGAS, ZNF3,
MCM6, NAALADL2, AREL1, CC2D1A, LIMD1, HNRNPH1, DNM2, SLC10A4, RASEF, RP1, ZBTB3, TIMM44, WDR37, ATP6V0A4, BLCAP, HLX, ELMO2, C8orf33, SLC25A38, LAMTOR1, CBFA2T2, USP1, TMEM192, RAB27A, LPAR5,
MRPL32, RELL1, RANBP1, TRIM22, BCL2L13, ZNF510, COL19A1, TBC1D20, ZNF74, SEMA4G, PLEKHG5, KCNH8, VIPAS39, NKIRAS2, SELENOI, ARL15, EBNA1BP2, ACTL6A, STAG2, AEN, TMEM64, ZNF689, NBPF1, IRAK1BP1, NAA11,
TXNL4A, SPR, PSMG1, ATP13A5, RNASEK-C17orf49, HNRNPU, SPP1, TRADD, CDH2, ALB, AKR1B1, SUMF1, NPR2, PUS7, ZNF202, GLE1, ZNF75A, IGSF9, SHFL, MT2A, TNIP2, CCDC9B, MTERF4, TMEM123, PCCB,
AUNIP, CEBPZOS, ZNF391, NAA40, TRIM65, AHSA1, SNTB1, MTG2, AQP3, KMT2E, GJA3, MBOAT1, SNRPD3, HBD, EBF4, ZNF813, HLA-DPA1, RERE, HAUS3, UBASH3A, PSMB5, AARS1, PDXK, CES2, CPNE8,
SNRK, PET117, EGLN3, MIGA2, SDHAF2, SARM1, CSF2RB, ITGB5, ZNF254, THG1L, VDR, TRIM14, MAD2L2, EXOG, PSME3IP1, KDELR2, SFR1, SEM1, AP1M2, APOBEC3F, ADO, TRIM4, CMTM3, ZHX1-C8orf76, DIPK2A,
DEPDC1, COG8, ATF7, CDK2AP2, NEK2, DPH6, MSN, ADCY7, SPMIP1, RASL10B, USP54, TGIF1, FUNDC1, ZBED8L, TMA16, COMMD6, EMP2, DIMT1, PKMYT1, PDCD7, FAM86C1P, TAAR6, SMARCE1, FICD, ASF1B,
PLK1, PEF1, NECTIN1, TASP1, PRXL2B, HAS2, H2BC15, YARS2, PRLR, JPT2, SEMG2, TUBGCP3, S100P, H3-3A, PIK3IP1, ANKRD49, AIMP1, ACTG1, ERI1, PRDM14, EIF2AK2, BTF3, C1orf52, RCE1, ODR4,
SLC16A14, FBLN5, UNG, MMP14, MOB1B, PUS10, PUDP, NFYC, MDH2, TSR2, PARP9, PIGH, LRATD1, URGCP, PPL, LIPH, HYCC1, SEPSECS, PKP1, UBE2D2, BTN3A3, ATXN7-1, CNTLN, EMC2, DPM1,
PPP1CA, THEM4, ZEB1, AKAP8, RHBDD2, ICOSLG, SIX1, STOX2, SNX8, PCDHB9, RALBP1, SINHCAF, TMEM182, UBE2J2, TNFSF4, ENTPD1, CTDSP1, LSM3, ELF4, DAZAP2, CYP1B1, CD81, ADAM15, EDA2R, IRF1,
CADM1, ARF5, COPG2, NHSL2, GOLGA2, TMEM97, MANBA, GINS1, XRCC3, GALNT6, AHR, CBFB, TOR2A, NBL1, WDR74, SAMD9L, PSMD9, ILDR1, PRKX, MESD, CYP4F3, BRCA1, MSTO1, TSPAN12, MRPL49,
ZNF684, HMX3, PHB1, SLIRP, PRR5, TJP2, EEIG2, DGKE, MKRN3, SP100, GPAM, TEX12, CR2, THAP5, CDT1, NLE1, ZNF320, RRN3, NUBP1, TMEM68, MCCC2, ZCCHC8, PPIL6, AHNAK, TTC4,
LAMP3, UBE2R2, ATG5, GTPBP2, PIEZO2, UBXN2A, SLC60A2, TMEM25, NUDT19, CNTF, TANGO2, MIER2, RUSF1, DDX51, SRP14, SELENOS, ITGAE, PIGS, C22orf39, TSPAN17, KCNB1, TMEM201, BSCL2, SLC35G1, ERCC4,
JRKL, ITGB1, AIFM2, MED31, SLC16A13, LSS, BMPR1A, BLOC1S3, NUDT16, ZNF714, CNBP, ATG101, KIF22, NPC1L1, SFPQ, GATD1, HUS1, PPM1B, DEF8, RPL7A, AOC2, TRIM59, VGLL4, MBD3, PNPLA6,
TSPAN6, ZNF473, ZNF318, ATF7IP2, CENPI, TOB2, TAOK2, HSPA1A, POSTN, PISD, RPL27A, LRRC47, EIF1, ZNF614, NMUR2, CYB561D1, EIF3E, PAFAH1B2, FIGN, PSPH, IL6, TNFAIP2, UBAC2, SLCO4C1, PCLAF,
NDUFA11, RAD9A, CFC1B, BACH1, RGS20, NSDHL, RPS29, RGSL1, BRD8, BCAP31, IP6K2, CYYR1, C12orf75, PLEKHG4B, IFIT5, ZNF99, IL17RC, MIMS2, SIRT5, MSANTD2, DFFA, ZNF627, HOXC6, ADAM17, NKX3-1,
ZNF417, CHKB, TGM2, CAV2, RFT1, OAS2, CXCL6, PAX6, SOCS2, ZNF267, IL2RB, SPATA22, PYCR1, CDCA2, CEP19, BRF2, EFL1, CCN6, PPP2R5A, UTP23, SLC25A25, PRCC, TWIST1, FGL2, FERMT3,
NDUFA6, DHRS1, MRPL18, HSPA5, LAD1, RUNX1, SF3B4, PNPLA4, COG1, POLR1F, POLE2, FUS, ZNF629, ACAD8, WDHD1, JPT1, TACO1, SALL3, CHAC1, ZNF587B, AGK, PPAN-P2RY11, LYRM4, COL2A1, EIF2D,
DHX38, ROS1, BEND4, MAP4K1, ATP5IF1, DCPH1, STK11, UBE2Q2, RNF6, PARP16, RBCK1, REST, ALOXE3, MTARC2, FASTK, SLC35E3, SLC44A2, OXSM, SLC15A3, IL12A, PLEKHB2, CYP4F2, MGARP, ADGRF4, CALD1,
GOLGA8B, PRSS8, SLC39A3, GPR174, STMP1, SLC12A7, DLG1, TRAF7, RMND5B, SNX9, CREBZF, ZNF395, MRPS14, SLC35E2A, ZUP1, EHD4, S100A11, TRAPPC10, CHAMP1, IFNGR2, TMEM258, TMEM17, IGSF8, FHIP1B, LITAF,
LARP7, XRRA1, IKBIP, SLC2A14, KLC1, UBC, CD48, SDE2, DONSON, HOXB3, CSRNP1, ALG11, CHLSN, TBC1D10C, C6orf163, CMKLR1, FAM111A, CXCL5, AKT1S1, RBMX, SF3A2, ZNF84, CXCL3, CREB5, MMAA,
LAMP5, RBM7, PER1, SEMA4A, TEAD2, GRB14, NPR3, C11orf58, DSE, SHOX, SLCO4A1, PRSS23, PNKD, SERTAD2, ING4, LINC02693, PFAS, CPA4, CDC42SE1, GPS1, SSBP1, ZNF561, RNLS, NUP42, SNRPD1,
SLCO5A1, ACSL1, BAIAP3, SCAMP5, SMIM10L1, WNT7B, BMPR1B, CAND2, WDR90, UBE2D3, KPNA2, SELENON, MIS12, TOR1AIP1, TERF2IP, INHBA, CD207, CSF3, OARD1, ZNF727, RMC1, CALCOCO1, FYRD1, C1GALT1, SLC35D1,
POLR2K, TMEM161A, LRAT, ZBTB40, PIK3C2A, B3GALNT2, SPMIP4, MXD1, FAM110A, ATG16L1, ZNF257, COMMD3, PARD6B, NOC2L, DENND1C, COQ2, ME1, CRB3, PTPN2, BRI3, GIPC1, UBE2L3, PDP2, TRMT10C, MECP2,
BCL3, APLN, OR7C2, GPR65, ZKSCAN5, XYLT2, FAM13A, EMP3, CARD8, UTP20, FOXI3, TMCO6, TAPBP, NR0B1, USP26, ZNF549, CTU1, ZNF197, LUC7L2, MRPL50, TAGLN2, FAS, IKZF1, ZNF513, HMGCL,
TERF2, ZNF195, SAT2, HVCN1, VPS45, TUBA1B, RHOF, GRWD1, LCK, EXOC7, ZNF136, CD4, SRRT, CCN1, TCIRG1, GOT2, RAD1, MRPL43, S100A16, ADSL, CEP104, RAB14, ST6GALNAC6, ZBTB24, SPINT2,
CLPTM1L, CX3CL1, RBBP8, NIT1, SUMF2, MTARC1, PCDH15, FANCF, TAF9, SPATA13, RNF38, ZFYVE19, JMJD1C, COA8, NOPCHAP1, MOB3A, SLC6A3, LOXL1, APOBEC3G, SP3, SLC2A4RG, LEFTY1, LRP11, B3GNT5, RUFY3,
C2orf15, ELK4, PLK3, IGSF10, ANKRD9, OXNAD1, ZNF283, PHF2, SGPL1, ITPA, TRUB2, SPC25, OPN3, RUNX2, RPS15A, SDSL, VBP1, NEU3, CD101, RAP1GAP2, QRSL1, TSFM, HOXA5, MCRIP2, HIRA,
SERINC5, TMEM214, COPZ1, CLDN11, DRAM1, STRIP1, RND3, C12orf76, PLCL2
